increased break-induced loss of heterozygosity
Schizosaccharomyces pombe, PomBase single-locus phenotype annotations

A cell phenotype observed in the vegetative growth phase of the life cycle in which one of two different alleles of a gene is lost more frequently than normal after a double-strand break forms nearby.

Identifier: FYPO:0005452
Synonyms: increased break-induced loss of heterozygosity during vegetative growth
Parent terms: is a abnormal vegetative cell phenotype

Genes whose perturbation gives this phenotype (9):
- cdc24 (DNA replication protein Cdc24): cdc24-ts (amino_acid_mutation, Not assayed or wild type, reporter gene assay) PMID:27729451
- dna2 (DNA replication endonuclease-helicase Dna2): dna2-L1097S (amino_acid_mutation, Not assayed or wild type, reporter gene assay) PMID:27729451
- exo1 (exonuclease I Exo1): exo1delta (deletion, reporter gene assay) PMID:19798055
- mre11 (Mre11 nuclease): mre11delta (deletion, reporter gene assay) PMID:19798055
- nbs1 (Mre11 complex BRCT domain subunit Nbs1): nbs1delta (deletion, reporter gene assay) PMID:19798055
- rad51 (RecA family recombinase RAD51): loh4-1 (other, Not assayed or wild type, reporter gene assay) PMID:19798055; rad51delta (deletion, reporter gene assay) PMID:19798055
- rad52 (DNA recombination mediator Rad52 (previously Rad22)): rad52delta (deletion, reporter gene assay) PMID:17724078
- rad55 (DNA recombination mediator, RecA family ATPase Rad55/Rhp55): rad55delta (deletion, reporter gene assay) PMID:19798055
- rad57 (DNA recombination mediator, RecA family ATPase Rad57/Rhp57): rad57delta (deletion, reporter gene assay) PMID:19798055
